# PMC3545308-emboj2012326s5.xls-Human Genes Up In MCF-10A-Table S8A Human Homologues Of Drosophila Genes That Were Upregulated In MCF-10A Cells

Organism: Homo sapiens
Source: Enrichr library Rummagene signatures
Set type: gene sets mined from supplementary tables of open-access papers
Resource: https://rummagene.com/

Labelled up (53):
- AQP3 (aquaporin 3 (Gill blood group))
- BCL6 (BCL6 transcription repressor)
- BMP6 (bone morphogenetic protein 6)
- BOC (BOC cell adhesion associated, oncogene regulated)
- CADM3 (cell adhesion molecule 3)
- CDC25B (cell division cycle 25B)
- CHI3L1 (chitinase 3 like 1)
- CRYAB (crystallin alpha B)
- CYP1B1 (cytochrome P450 family 1 subfamily B member 1)
- EGLN3 (egl-9 family hypoxia inducible factor 3)
- FOXK1 (forkhead box K1)
- FOXN3 (forkhead box N3)
- FZD4 (frizzled class receptor 4)
- HES2 (hes family bHLH transcription factor 2)
- HMGB3 (high mobility group box 3)
- IL6 (interleukin 6)
- INSR (insulin receptor)
- JAG1 (jagged canonical Notch ligand 1)
- MYCL (MYCL proto-oncogene, bHLH transcription factor)
- MYCLP1 (MYCL pseudogene 1)
- NEBL (nebulette)
- NOTCH1 (notch receptor 1)
- NOTCH3 (notch receptor 3)
- PDZD2 (PDZ domain containing 2)
- PLK2 (polo like kinase 2)
- PLSCR1 (phospholipid scramblase 1)
- RCOR1 (REST corepressor 1)
- RDH10 (retinol dehydrogenase 10)
- REG1A (regenerating family member 1 alpha)
- REG1B (regenerating family member 1 beta)
- SERPINB1 (serpin family B member 1)
- SERPINB3 (serpin family B member 3)
- SERPINB4 (serpin family B member 4)
- SERPINI1 (serpin family I member 1)
- SLC4A5 (solute carrier family 4 member 5)
- SMAD3 (SMAD family member 3)
- SNAI2 (snail family transcriptional repressor 2)
- SOCS3 (suppressor of cytokine signaling 3)
- TAGLN (transgelin)
- TAGLN2 (transgelin 2)
- TBX2 (T-box transcription factor 2)
- TEAD2 (TEA domain transcription factor 2)
- TENT5B (terminal nucleotidyltransferase 5B)
- TNS1 (tensin 1)
- TNS2 (tensin 2)
- TNS3 (tensin 3)
- TSPAN18 (tetraspanin 18)
- TSPAN8 (tetraspanin 8)
- TSPAN9 (tetraspanin 9)
- TTPAL (alpha tocopherol transfer protein like)
- VGLL3 (vestigial like family member 3)
- WNT3 (Wnt family member 3)
- ZNF703 (zinc finger protein 703)

Study: PMC3545308
